mitochondrial citrate transmembrane transport
Canis lupus familiaris, Gene Ontology annotations

The directed movement of citrate, 2-hydroxy-1,2,3-propanetricarboxylate, into or out of a mitochondrial matrix.

Identifier: GO:0006843
Parent terms: is a citrate transport; is a mitochondrial tricarboxylic acid transmembrane transport
Aspect: biological process
Evidence codes: IBA biological aspect of ancestor; IEA electronic annotation

Genes annotated directly (1):
- SLC25A1 (solute carrier family 25 member 1): involved in, IBA; IEA
